# GFI1 (growth factor independent 1 transcriptional repressor)

Organism: Homo sapiens
Source: ChEA3 tissue library, adipose
Content: genes co-expressed with the factor in samples of this tissue

Co-expressed genes (300):
CD2, SH2D1A, TRBC2, FCRL6, GZMH, CD3D, KLRK1, TBX21, LCK, THEMIS, SIRPG, CD8A, NKG7, CTSW, EOMES, CD5, CX3CR1, TRBC1, PRF1, GPR174, PRKCQ, TRGV10, UBASH3A, TRAT1, GZMA,
TRBV20-1, GZMB, GZMK, NLRC3, CD247, TRAV13-1, TRAC, TRBV9, ITGB7, BCL11B, SLAMF6, DEF6, ITGAL, IL2RG, TRAV8-2, TRBV19, TRBV2, TRGC1, KLRC4, TRAV13-2, HPCAL4, IL7R, IKZF1, CD3E, KLRB1,
TRBV29-1, TRBV5-1, TRAV19, GNLY, ICOS, TRAF3IP3, TRAV12-2, CD48, CD8B, TRBJ1-6, TRAV2, TRBJ1-5, DENND1C, TRAV4, RNF43, SAMD3, TRAV12-3, TRAV17, GBP5, TRAV9-2, GCSAM, BTLA, ZAP70, TRBV12-3, SEPTIN6,
P2RY10, IL2RB, TRAV26-1, RASGRP1, TRAV23DV6, TRAV29DV5, IGHV1OR15-1, RP11-294C11.4, TRAV8-6, CLEC2D, TRAV8-3, TRBV7-2, KLRF1, TRDV1, RP11-277P12.6, KLRC4-KLRK1, TRBV6-5, RASSF5, MAL, SLAMF1, ITK, ERMN, PTPRC, TC2N, LEF1,
IPCEF1, TRBV18, TRBV5-4, NUP210, TRAV21, TXK, TRBJ1-4, SKAP1, PIM2, TRAV3, LAX1, LTB, FYB1, TRAV12-1, CTLA4, PLAC8, KLRC2, TIGIT, NME8, MYBL1, TRBV6-1, CXCR2P1, TRBV6-2, TRGC2, GPA33,
CYTIP, CCR7, TRAV14DV4, TRAV24, TRAV20, PATL2, MS4A1, TRBJ1-3, TRAV8-4, CD40LG, DENND2D, C11orf21, PDE7A, TRAV25, CAMK4, TRAV6, CTB-133G6.1, NCR3, TRAV8-1, PYHIN1, SELL, TRBV7-8, TRBV15, JAKMIP1, CASP1P2,
S1PR5, EDAR, BIN2, NCR1, SPATA13, TRAV38-1, ARHGAP30, SIT1, TRBV30, FCRL3, XCL2, TRAV22, TMC8, SH2D1B, TRBJ1-1, PRKCB, TRBV3-1, TRAV1-2, GPR15, BTN3A1, STAP1, TAGAP, TRAV1-1, KIF21B, SELPLG,
ANO9, GPSM3, TCF7, TRBV11-1, TRAV16, RP11-327P2.7, TRAV5, IGLV3-12, TRAV36DV7, CCR12P, SEMA4D, DTHD1, TRAV10, FAM30C, ANKRD55, TRBV10-3, HMGB3P32, SNX20, ANKRD22, MGAT4A, TRBV6-6, TRBJ1-2, TRAV26-2, CERKL, CYFIP2,
CCR2, SLA2, GPR171, TRAV27, RP13-93L13.1, RIPOR2, LCP2, TTC24, TRBV14, MAP4K1, CARD11, TRBV5-6, PTPN7, TRAV35, TNFRSF17, CD53, CRTAM, LARGE2, CD28, RP3-477M7.5, TRBV23-1, TRBV7-9, RASAL3, TRBV7-6, CXCR4,
CD244, HSH2D, CD79A, TRAV38-2DV8, FCRL1, TMEM156, SERPINB1, KIR3DS1, HCLS1, TRBV24-1, RAC2, SPOCK2, FTH1P22, CEACAM21, GIMAP2, ZNF33B, CD19, GALNT3, CDC42SE2, RAP1GAP2, KCNA3, P2RX5, EDARADD, CCL5, LY75,
TRAV30, SLAIN1, FAAH2, TRBV4-3, PDCD4, SLAMF7, HLA-DOB, LY9, MSL3, TCL1A, CD6, PARP8, ERO1B, IGHJ3P, APOBEC3G, DERL3, RGS18, GVINP1, TRDV2, RAB27A, PAG1, LPAR2, RP11-402J7.2, HGD, ZNF683,
JAML, SPN, TRBV10-2, TRBV4-1, CYLD, CCR5, JCHAIN, ARRDC5, P2RY8, UNC5CL, LGALS2, CLEC17A, P2RX1, RGS2, STAT4, HOOK1, TRBV21-1, SATB1, RP11-75L1.2, JAK3, EVI2B, ARHGAP25, GIMAP7, CD69, EMB
